T follicular helper(Tfh) cell, Breast, Breast Cancer
Homo sapiens, CellMarker 2.0

Cell Ontology: CL:0002038
Papers: Coagulation factor V is a marker of tumor-infiltrating immune cells in breast cancer. Oncoimmunology 2021 (PMID 33457104) | A single-cell and spatially resolved atlas of human breast cancers. Nature genetics 2021 (PMID 34493872)
Tissue: Breast
Condition: Breast Cancer

Marker genes (3):
- PDCD1 (programmed cell death 1): experiment (PMID 34493872)
- IL21 (interleukin 21): experiment (PMID 33457104, 34493872)
- BCL6 (BCL6 transcription repressor): experiment (PMID 33457104)
